Organism: Pseudomonas aeruginosa PAO1
Source: Gene Ontology annotations
Aspect: biological process
Evidence codes: IBA biological aspect of ancestor; IEA electronic annotation

Genes annotated directly (1):
- PA3480 (deoxycytidine triphosphate deaminase): involved in, IEA; IBA

GO term: dUTP biosynthetic process
The chemical reactions and pathways resulting in the formation of dUTP, deoxyuridine (5'-)triphosphate.
Identifier: GO:0006229
Synonyms: dUTP anabolism; dUTP biosynthesis; dUTP formation; dUTP synthesis
Parent terms: is a deoxyribonucleoside triphosphate biosynthetic process; is a pyrimidine deoxyribonucleoside triphosphate biosynthetic process; is a pyrimidine deoxyribonucleotide biosynthetic process; is a dUTP metabolic process
